Relations of Homo sapiens WDR88 in curated interaction databases, through Pathway Commons

WDR88 interacts with APP (BioGRID) [PMID 21832049]; FOS (IntAct) [PMID 32814053]; GATM (IntAct) [PMID 32814053]; HSF1 (IntAct) [PMID 32814053]; MTA2 (IntAct/BioGRID) [PMID 30021884]; NUDC (IntAct) [PMID 25036637]; TYR (IntAct) [PMID 32814053]; UQCRC1 (IntAct) [PMID 32814053]; VIRMA (BioGRID) [PMID 29507755].